Osteogenesis
Homo sapiens, miEAA, TAM Function precursor

microRNAs (58):
- hsa-mir-211
- hsa-mir-4328
- hsa-mir-138-2
- hsa-mir-30a
- hsa-mir-378g
- hsa-mir-200c
- hsa-mir-378a
- hsa-mir-27a
- hsa-mir-145
- hsa-mir-195
- hsa-mir-2861
- hsa-mir-1297
- hsa-mir-148b
- hsa-mir-194-1
- hsa-mir-124-3
- hsa-mir-199a-2
- hsa-mir-218-1
- hsa-mir-194-2
- hsa-mir-21
- hsa-mir-33a
- hsa-mir-590
- hsa-mir-132
- hsa-mir-302a
- hsa-mir-346
- hsa-mir-543
- hsa-mir-424
- hsa-mir-378b
- hsa-mir-125b-2
- hsa-mir-548d-1
- hsa-mir-218-2
- hsa-mir-1-1
- hsa-mir-124-2
- hsa-mir-98
- hsa-mir-214
- hsa-mir-17
- hsa-mir-106a
- hsa-let-7g
- hsa-mir-125b-1
- hsa-mir-138-1
- hsa-mir-495
- hsa-mir-96
- hsa-mir-378c
- hsa-mir-224
- hsa-mir-1-2
- hsa-mir-140
- hsa-mir-222
- hsa-mir-124-1
- hsa-mir-548d-2
- hsa-mir-378e
- hsa-mir-563
- hsa-mir-34c
- hsa-mir-34a
- hsa-mir-221
- hsa-mir-378f
- hsa-mir-199a-1
- hsa-mir-126
- hsa-mir-382
- hsa-mir-31
